Rab protein signal transduction
Xenopus laevis, Gene Ontology annotations

An intracellular signaling cassette in which a small monomeric GTPase of the Rab subfamily relays a signal.

Identifier: GO:0032482
Parent terms: is a small GTPase-mediated signal transduction
Aspect: biological process
Evidence codes: IEA electronic annotation

Genes annotated directly: acts upstream of or within, IEA (19):
- rab35l.S (RAB35, member RAS oncogene family like S homeolog)
- rab12.S (RAB12, member RAS oncogene family S homeolog)
- rab12.L (RAB12, member RAS oncogene family L homeolog)
- rab33b.S (RAB33B, member RAS oncogene family S homeolog)
- rab35l.L (RAB35, member RAS oncogene family like L homeolog)
- rab15.L (RAB15, member RAS oncogene family L homeolog)
- rab4b.S (RAB4B member RAS oncogene family S homeolog)
- rab33b.L (RAB33B, member RAS oncogene family L homeolog)
- rab9a.S (RAB9A, member RAS oncogene family S homeolog)
- rab39b.L (RAB39B, member RAS oncogene family L homeolog)
- rab30.S (RAB30, member RAS oncogene family S homeolog)
- rab21.S (RAB21, member RAS oncogene family S homeolog)
- rab30.L (RAB30, member RAS oncogene family L homeolog)
- rab9a.L (RAB9A, member RAS oncogene family L homeolog)
- rab4b.L (RAB4B member RAS oncogene family L homeolog)
- rab21.L (RAB21, member RAS oncogene family L homeolog)
- rab15.S (RAB15, member RAS oncogene family S homeolog)
- rab39b.S (RAB39B, member RAS oncogene family S homeolog)
- rab33a.L (RAB33A, member RAS oncogene family L homeolog)
